# NONHSAG030801

Organism: Homo sapiens
Source: miEAA, NPInter mature

microRNAs (2):
- hsa-miR-219a-5p
- hsa-miR-4782-5p
